microRNA set: cyclic nucleotide binding
Species: Homo sapiens
Database: miEAA, miRPathDB GO Molecular function mature

microRNAs (1):
- hsa-miR-133b
